Kinase: TGFBR2 (transforming growth factor beta receptor 2)
Species: Homo sapiens
Database: KEA3, prePPI library
Content: binding partners predicted by PrePPI

Interacting proteins (982):
AAK1 AANAT ABCG1 ABI1 ABI3 ABL1 ABL2 ACIN1 ACSL5 ACVR1 ACVR1B ACVR1C ACVR2A ACVR2B ACVRL1 ADA ADAM10 ADAM17 ADAM9 ADAMTS1 ADIPOQ ADM ADNP ADRB2 AEBP1
AGGF1 AKT1 AKT2 AKT3 ALDH2 ALX1 ALX4 AMHR2 AMOT AP2B1 AP3B1 APC APP AR ARAF ARHGAP31 ARHGAP35 ARHGAP5 ARHGEF6 ARHGEF7 ARID5B ARRB2 ASAP1 ASPH ASPN
ATM ATP1A1 ATP7A ATXN1 AXIN1 AXL B2M B4GALT1 BAD BAZ1B BBS2 BCAR1 BCL10 BCL11B BCL2 BCL2L1 BCL3 BCL6 BCL9 BCL9L BCOR BDKRB2 BLM BLNK BLOC1S6
BMP1 BMP10 BMP2 BMP4 BMP6 BMP7 BMPER BMPR1A BMPR1B BMPR2 BMX BRAF BRCA1 BTK BTLA BTRC C1QC CAD CALCRL CALR CAMK1 CAMK2D CAMK2G CAMKK2 CAPN1
CARD11 CASP1 CASP3 CASP7 CASP8 CAV1 CBFA2T3 CBL CBLB CCL11 CCL2 CCL5 CCM2 CCN1 CCN2 CCNA1 CCNA2 CCNB1 CCNB2 CCNB3 CCND1 CCND3 CCNE1 CCNG1 CCNT2
CCNY CCR4 CD2 CD27 CD276 CD28 CD320 CD3D CD3E CD4 CD44 CD47 CD5 CD74 CD80 CD81 CD83 CD86 CD8A CD93 CDC37 CDC42 CDC42BPA CDC42BPB CDC6
CDH1 CDH5 CDK1 CDK11A CDK13 CDK16 CDK2 CDK4 CDK5 CDK5R1 CDK6 CDK7 CDK9 CDKL1 CDKN1A CDKN1B CDKN2A CDKN2B CDKN2D CEBPA CEBPB CHD7 CHEK1 CHST11 CHUK
CIT CITED1 CITED2 CLK1 CLK3 CLK4 CLPTM1 CLU CNKSR3 COL11A2 COL1A1 COL1A2 COL5A1 CORO1C CREB1 CREBBP CRK CRKL CSF2 CSK CSNK1A1 CSNK1D CSNK1E CSNK1G1 CSNK1G2
CSNK1G3 CSNK2A1 CSNK2A3 CSRNP1 CTDNEP1 CTLA4 CTNNB1 CTNNBIP1 CTNND1 CTSK CUL7 CX3CR1 CXCL8 CYP7A1 DAB2 DAG1 DAPK3 DAXX DCLK1 DCN DDR2 DENND6A DGKZ DHRS2 DICER1
DIP2A DLC1 DLX2 DMPK DOCK2 DOCK7 DPP4 DYNLT4 DYRK1A DYRK1B DYRK2 DYRK3 E2F1 EBI3 EDN1 EDNRA EFNB1 EGFL7 EGFR EGR1 EHD4 EIF2AK3 EIF3I ELF1 ELF4
ELK3 ENG EOMES EP300 EPAS1 EPHA2 EPHA7 EPHA8 EPHB1 EPHB2 EPHB4 EPS8 ERBB2 ERBB3 ERBB4 ERN1 ERN2 ESR1 ETS1 EZR F2R FAM171A2 FANCC FBXO34 FBXW4
FEM1B FER FES FGF2 FGF4 FGF7 FGF9 FGFR1 FGFR2 FGFR3 FGFR4 FKBP1A FKBP1B FKBP4 FKBP5 FLT1 FLT3 FLT4 FMN2 FN1 FOS FOSL2 FOXA2 FOXC2 FOXF1
FOXF2 FOXJ1 FOXO1 FOXO3 FRS2 FSTL1 FUT8 FYN GAB2 GALNT1 GALNT2 GALNT3 GAS1 GBP2 GBX2 GDF10 GDF15 GDF2 GDF5 GDF6 GDF7 GDF9 GDNF GFPT1 GIMAP5
GIT2 GJA1 GJC1 GLI2 GLI3 GNA11 GNA12 GNA13 GNAI2 GNAI3 GNAQ GNAS GNB1 GNPAT GOPC GPAM GPR55 GRB10 GRB2 GREM1 GREM2 GRK1 GRK2 GRK5 GRK6
GRSF1 GSC GSK3A GSK3B GSN HCK HCLS1 HDAC1 HDAC2 HDAC4 HDAC7 HECTD1 HEXIM1 HEY2 HGF HHEX HIF1A HIPK1 HIPK2 HIPK3 HIPK4 HLA-DOA HLX HMGB1 HOXA11
HOXA13 HOXA2 HOXB1 HOXB13 HOXB2 HOXB3 HOXB8 HOXB9 HOXC8 HOXD1 HOXD3 HOXD4 HPS1 HSH2D HSP90AA1 HSP90AB1 HSPA4 HSPA5 HSPD1 HTRA1 ICAM1 IDO1 IFNAR1 IFNG IGF1R
IGFBP4 IHH IKBKB IKZF1 IL10 IL12B IL13RA1 IL15 IL2 IL27 IL2RA IL31RA IL4R IL6 IL6ST IL7 IL7R ILK INHA INHBA INPP5D INPP5K INS INSR INVS
IQGAP1 IRAK1 IRAK2 IRAK3 IRF1 IRF4 IRS1 IRS2 ITCH ITGA4 ITGA8 ITGB1 ITK ITPKB JAK1 JAK2 JAK3 JUN JUNB KALRN KAT6A KCNK18 KDR KIAA1217 KIT
KLF1 KLF10 KLF6 KMT2A KMT2E LAMB1 LATS1 LATS2 LCK LEF1 LEFTY1 LEFTY2 LEMD3 LIF LIG4 LIMK1 LMNA LMO2 LMTK2 LOX LRP1 LRP10 LRP6 LRRC17 LRRK1
LRRK2 LSR LTBP2 LTBP3 LTBP4 LYN MADD MAK MALT1 MAMDC2 MAP1B MAP2 MAP2K1 MAP2K2 MAP2K3 MAP2K5 MAP2K6 MAP2K7 MAP3K1 MAP3K10 MAP3K11 MAP3K12 MAP3K13 MAP3K14 MAP3K2
MAP3K20 MAP3K21 MAP3K3 MAP3K4 MAP3K5 MAP3K6 MAP3K7 MAP4K1 MAP4K2 MAP4K3 MAP4K4 MAP4K5 MAPK1 MAPK13 MAPK14 MAPK3 MAPK6 MAPK8 MAPK8IP1 MAPK9 MAPKAPK2 MAPKAPK5 MAPKBP1 MARCHF7 MAST1
MAST2 MAST3 MAST4 MASTL MATK MAVS MDM2 MECOM MED1 MED12 MELK MEN1 MEOX2 MERTK MET MFAP3 MIB1 MIF MINK1 MITF MKNK1 MLXIPL MMP14 MMP2 MMP9
MORC3 MSN MSTN MSX1 MTOR MYADM MYC MYCBP2 MYH11 MYH9 MYLK MYLK2 MYO1E NAB1 NCK1 NCK2 NCOA3 NCOR2 NDFIP1 NDNF NDRG1 NDST1 NECTIN2 NEK6 NEK7
NEK9 NFAM1 NFKB1 NFKB2 NFKBIA NFKBID NIM1K NIPBL NKAP NKX2-3 NKX2-5 NLK NODAL NOG NOTCH1 NOTCH2 NOTCH4 NPM1 NPR1 NPR2 NR3C1 NRG1 NRP1 NRP2 NTN4
NTRK1 NTRK3 NUAK1 NUAK2 OCLN OSM OSMR OSR1 OSR2 OSTF1 OSTM1 OTOR OXSR1 OXT PAFAH1B1 PAK1 PAK2 PAK3 PAK4 PAX1 PAX7 PBX1 PCNA PCSK5 PDCD1LG2
PDGFA PDGFB PDGFC PDGFRA PDGFRB PDPK1 PEAK1 PEG10 PELI1 PF4 PGF PGR PHKG2 PI4K2A PIAS1 PIK3CB PIK3R1 PIK3R2 PIK3R3 PILRB PIM1 PIM3 PIN1 PINK1 PKD2
PKDCC PKIA PKIB PKIG PKMYT1 PKN1 PKN2 PKN3 PKNOX1 PLA2G10 PLCG2 PLEKHA1 PLEKHH3 PLK2 PLK4 PLS3 PLXNA1 PLXND1 PML POMK PPARG PPP1R16B PPP1R2 PPP2CB PPP2R1A
PRAM1 PRDX2 PRKAA1 PRKAB1 PRKACA PRKACB PRKACG PRKAG2 PRKAR1A PRKAR1B PRKAR2A PRKAR2B PRKCA PRKCB PRKCD PRKCE PRKCG PRKCH PRKCI PRKCQ PRKCZ PRKD1 PRKD3 PRKDC PRKG1
PRKG2 PRKRA PRKX PRP4K PRRX1 PRRX2 PSEN1 PSEN2 PSKH1 PTEN PTK2 PTK2B PTPN1 PTPN11 PTPRB PTPRC PTPRE PTPRF PTPRG PTPRJ PTPRK PTPRS PXK PXN PYGO2
QKI RAB3D RAB6A RAB6B RAC2 RAD23B RAF1 RAG1 RARA RASA1 RB1 RB1CC1 RBL2 RBM15 RBP4 RBPMS RC3H1 RCAN1 RCVRN RDH10 RECK RELA RELB RELT RET
RHOA RHOB RHOG RHOJ RIPK1 RIPK2 RNASEL ROCK1 ROCK2 ROR1 ROR2 RPL22 RPS6 RPS6KA2 RPS6KA3 RPS6KA4 RPS6KA6 RPS6KB1 RPS6KC1 RTN4 RUNX1 RXRA RYK SART1 SATB1
SATB2 SBF1 SBK1 SBNO2 SCYL2 SEMA3C SEMA5A SERPINA1 SERPINA7 SFN SFRP1 SGK1 SGPL1 SH2B3 SH3GL1 SH3PXD2B SHB SHC1 SHC3 SHH SIK1 SIK2 SIK3 SIN3A SIX4
SKAP2 SKI SKIL SLA2 SLIT2 SLK SMAD1 SMAD2 SMAD3 SMAD4 SMAD5 SMAD6 SMAD7 SMAD9 SMG1 SMO SMURF1 SMURF2 SNCA SNRK SNX6 SOCS1 SOCS3 SOCS5 SOD1
SOX17 SOX18 SOX2 SOX4 SOX9 SP1 SPINK5 SPINT1 SPRY2 SPSB1 SPTBN1 SQSTM1 SRC SREBF2 SRF SRPK2 STAT1 STAT3 STAT5A STAT5B STAT6 STK17A STK17B STK24 STK25
STK26 STK32C STK38 STK38L STK39 STK4 STRADA STRADB STRAP STUB1 SYK TAB1 TAB2 TAF1 TAOK1 TAOK2 TAOK3 TBK1 TBX1 TBX15 TBX18 TBX20 TBX3 TBXT TCF21
TCF3 TCF7L2 TEK TERF2 TERT TFAP2A TGFB1 TGFB1I1 TGFB2 TGFB3 TGFBR1 TGFBR2 TGFBR3 TGFBRAP1 TGM2 THBD THBS1 THEMIS THY1 TIE1 TIMP1 TIPARP TLR1 TLR2 TLR3
TLR4 TLR7 TNFRSF14 TNFRSF1A TNFSF13B TNIK TNK2 TNKS TNNI3 TNS3 TOB2 TP53 TP63 TPM1 TRAF2 TRAF4 TRAF6 TRAP1 TRIB1 TRIB2 TRIB3 TRIM28 TRMO TSC22D1 TSHZ1
TSSK1B TSSK2 TSSK3 TSSK4 TSSK6 TTK TTN TULP3 TWSG1 TYK2 UBD UBE2D1 UBE2D3 UCP2 UHMK1 ULK1 UNC13D USP9X VAV1 VAV2 VAV3 VAX1 VCAM1 VCL VDR
VEGFA VEGFB VEGFC VNN1 VPS4B WARS2 WDR44 WDTC1 WNT11 WNT3A WNT5A WNT7A WT1 WWP1 XRCC4 YWHAB YWHAE YWHAG YWHAH YWHAQ YWHAZ YY1 ZAP70 ZBTB16 ZBTB7A
ZEB1 ZEB2 ZFP36L1 ZFPM2 ZFYVE16 ZFYVE9 ZMIZ1
